Organism: Bos taurus
Source: Gene Ontology annotations
Aspect: biological process
Evidence codes: IEA electronic annotation

Genes annotated directly (1):
- EDNRB (endothelin receptor type B): involved in, IEA

Further genes annotated to more specific terms (3):
CYP11B1, F1MU47, LOC787628

GO term: aldosterone metabolic process
The chemical reactions and pathways involving aldosterone, a corticosteroid hormone that is produced by the zona glomerulosa of the adrenal cortex and regulates salt (sodium and potassium) and water balance.
Identifier: GO:0032341
Synonyms: aldosterone metabolism
Parent terms: is a aldehyde metabolic process; is a C21-steroid hormone metabolic process; is a mineralocorticoid metabolic process; is a primary alcohol metabolic process; is a ketone metabolic process; is a olefinic compound metabolic process
Child terms with annotated genes: aldosterone biosynthetic process (3)
